GO term: luteinization
Species: Rattus norvegicus
Database: Gene Ontology annotations
Description: The set of processes resulting in differentiation of theca and granulosa cells into luteal cells and in the formation of a corpus luteum after ovulation.
Identifier: GO:0001553
Parent terms: is a ovulation cycle process; part of female gonad development
Child terms with annotated genes: progesterone secretion (2)
Aspect: biological process
Evidence codes: IDA direct assay; IEP expression pattern; ISO sequence orthology; ISS sequence or structural similarity

Genes annotated directly (9):
- A2m (alpha-2-macroglobulin): involved in, IEP PMID:2479532
- Capn5 (calpain 5): involved in, IEP PMID:19415717
- Cyp19a1 (cytochrome P450, family 19, subfamily a, polypeptide 1): involved in, IEP PMID:23183184
- Mmp1 (matrix metallopeptidase 1): involved in, IEP PMID:8835383
- Mmp2 (matrix metallopeptidase 2): involved in, IEP PMID:10537164
- Pdgfra (platelet derived growth factor receptor alpha): acts upstream of or within, ISO | involved in, ISS
- Pgr (progesterone receptor): involved in, IEP PMID:8344215
- Ptprn (protein tyrosine phosphatase, receptor type, N): involved in, ISS; ISO
- Stat5b (signal transducer and activator of transcription 5B): acts upstream of or within, ISO | involved in, IDA PMID:10598581

Genes annotated directly: acts upstream of or within, ISO (6):
- Nr5a1 (nuclear receptor subfamily 5, group A, member 1)
- Schip1 (schwannomin interacting protein 1)
- Fzd4 (frizzled class receptor 4)
- Plekha1 (pleckstrin homology domain containing A1)
- Stat5a (signal transducer and activator of transcription 5A)
- Sgpl1 (sphingosine-1-phosphate lyase 1)

Further genes annotated to more specific terms (1):
Inhba
